# 15613424-Table3

Organism: Homo sapiens
Source: Harmonizome dataset GeneSigDB Published Gene Signatures
Set type: PubMedID
Association: gene-PubMedID associations by PubMedID of publication reporting gene signature
Measurement: association by data aggregation

Genes (11):
- CDKN2A (cyclin dependent kinase inhibitor 2A)
- TLN1 (talin 1)
- GZMA (granzyme A)
- ITGB2 (integrin subunit beta 2)
- IL2RG (interleukin 2 receptor subunit gamma)
- PRKCSH (PRKCSH beta subunit of glucosidase II)
- ATF1 (activating transcription factor 1)
- ACTG1 (actin gamma 1)
- ECE1 (endothelin converting enzyme 1)
- FOS (Fos proto-oncogene, AP-1 transcription factor subunit)
- PTPN2 (protein tyrosine phosphatase non-receptor type 2)

Study: PMID:15613424
Link: http://genesigdb.org/genesigdb/signaturedetail.jsp?signatureId=15613424-Table3
